Organism: Mus musculus
Source: miEAA, miRTarBase mature

microRNAs (3):
mmu-miR-297a-5p, mmu-miR-297b-5p, mmu-miR-297c-5p

microRNA set: Clec2h
